Organism: Caenorhabditis elegans
Source: WormBase anatomy annotations

Genes expressed here (7):
- ceh-13 (Homeobox protein ceh-13): WBPaper00002941; WBPaper00003508
- fkh-2 (Forkhead box protein fkh-2): WBPaper00004461
- hlh-1 (Myoblast determination protein 1 homolog): WBPaper00001358
- hlh-2 (Helix-loop-helix protein hlh-2): WBPaper00002826
- hnd-1 (Hand transcription factor 1): WBPaper00040986; WBPaper00006002
- pal-1 (Homeobox protein pal-1): WBPaper00004499
- pes-1 (Forkhead box protein pes-1): WBPaper00001926

Genes expressed here: WBPaper00040986 (12):
hsp-3, egl-27, eor-1, lin-13, aptf-4, die-1, B0310.2, lsy-27, tbx-11, sdc-2, ref-1, tbx-8

Structure: Dp
embryonic cell
Identifier: WBbt:0006718
Parent terms: is a embryonic cell
